microRNA set: tooth mineralization (GO:0034505)
Species: Homo sapiens
Database: miEAA, GO Annotations indirect mature

microRNAs (99):
- hsa-miR-1184
- hsa-miR-124-3p
- hsa-miR-1249-5p
- hsa-miR-1253
- hsa-miR-129-5p
- hsa-miR-1301-3p
- hsa-miR-133a-3p
- hsa-miR-143-3p
- hsa-miR-148a-3p
- hsa-miR-1587
- hsa-miR-1827
- hsa-miR-185-5p
- hsa-miR-2278
- hsa-miR-2392
- hsa-miR-2467-3p
- hsa-miR-29b-1-5p
- hsa-miR-29b-3p
- hsa-miR-29c-3p
- hsa-miR-3122
- hsa-miR-3150b-3p
- hsa-miR-320a-3p
- hsa-miR-3605-5p
- hsa-miR-3609
- hsa-miR-3619-3p
- hsa-miR-3620-5p
- hsa-miR-363-5p
- hsa-miR-3665
- hsa-miR-3911
- hsa-miR-3913-5p
- hsa-miR-3942-3p
- hsa-miR-3978
- hsa-miR-412-3p
- hsa-miR-4251
- hsa-miR-4257
- hsa-miR-4306
- hsa-miR-4324
- hsa-miR-4433b-3p
- hsa-miR-4455
- hsa-miR-4468
- hsa-miR-4492
- hsa-miR-4498
- hsa-miR-450a-1-3p
- hsa-miR-4524a-3p
- hsa-miR-4533
- hsa-miR-4644
- hsa-miR-4656
- hsa-miR-4660
- hsa-miR-4675
- hsa-miR-4736
- hsa-miR-4741
- hsa-miR-4747-5p
- hsa-miR-4776-5p
- hsa-miR-4779
- hsa-miR-4784
- hsa-miR-4786-3p
- hsa-miR-4800-5p
- hsa-miR-5001-5p
- hsa-miR-5008-5p
- hsa-miR-503-5p
- hsa-miR-5047
- hsa-miR-5091
- hsa-miR-516a-3p
- hsa-miR-516b-3p
- hsa-miR-5192
- hsa-miR-5196-5p
- hsa-miR-548ah-5p
- hsa-miR-5699-5p
- hsa-miR-5739
- hsa-miR-6513-5p
- hsa-miR-6515-5p
- hsa-miR-6745
- hsa-miR-6747-5p
- hsa-miR-6752-5p
- hsa-miR-6758-5p
- hsa-miR-6770-5p
- hsa-miR-6797-5p
- hsa-miR-6804-5p
- hsa-miR-6808-5p
- hsa-miR-6814-5p
- hsa-miR-6825-5p
- hsa-miR-6829-5p
- hsa-miR-6842-5p
- hsa-miR-6847-5p
- hsa-miR-6856-5p
- hsa-miR-6880-5p
- hsa-miR-6893-5p
- hsa-miR-6894-5p
- hsa-miR-7106-5p
- hsa-miR-7110-5p
- hsa-miR-7114-5p
- hsa-miR-7154-3p
- hsa-miR-7162-5p
- hsa-miR-762
- hsa-miR-765
- hsa-miR-766-5p
- hsa-miR-7847-3p
- hsa-miR-874-5p
- hsa-miR-887-5p
- hsa-miR-940
